Organism: Homo sapiens
Source: KEA3, KinomeScan library
Content: kinases bound by a drug in KINOMEscan assays

Kinases bound (203):
PAK5, KPCL, JAK1, CSNK2A1, FGFR1, LATS2, TNK1, NEK1, RIOK3, AMPK, NEK9, HIPK3, HCK, NEK3, MAP3K3, PKN1, SGK3, MARK3, ULK3, FLT3, SYK, CLK2, OSR1, CAMK2G, MAP3K1,
FYN, PKN2, PGFRB, TLK2, STK3, HIPK1, CSF1R, GRK1, BMP2K, STK17A, PDPK1, RPS6KA6, NDR1, DMPK, DAPK1, EPHA3, EGFR, RPS6KA2, BUB1, STK26, PHKG2, GAK, STK17B, SIK1, DCLK1,
PIP4K2B, BMPR2, MK12, BMPR1B, TTK, MARK2, LRRK2, MELK, CSNK2A2, MAPK8, AKT3, BLK, DAPK3, CASK, ACVR1, SRPK1, PAK4, HASP, DCLK3, PKNB, DYRK1B, KGP2, TBK1, MP2K5, LCK,
RPS6KA3, EIF2AK2, NTRK1, ANKK1, AURKC, CHUK, STK25, PAK6, NTRK3, KIT, MAP3K15, STK16, ULK1, TAOK2, NEK7, HIPK4, DCLK2, AURKB, SGK1, CLK3, PFCDPK1, FGFR4, KGP1, TNIK, JAK3,
GRK4, RPS6KB1, AAK1, PLK4, ROCK1, FRK, NEK6, PLK2, CLK1, TAOK3, AXL, CSNK1A1, LTK, MYLK, NEK10, TNNI3K, RIOK1, IKBKB, MAP3K14, SBK1, NTRK2, FGFR2, TLK1, MP2K2, KPCI,
PRKX, M3K2, IRAK1, STK11, IKBKE, RIPK4, PIK3CG, SRC, NEK5, PIP5K1A, NUAK2, KPCD, RPS6KA5, AURKA, MAPK15, STK39, MARK4, MKNK2, CAMK1D, ERN1, MATK, RPS6KA1, RET, MAP3K19, MP2K3,
ROS1, ABL1, MAP4K2, CLK4, TSSK1B, SRPK3, MARK1, MAP3K7, PIK3CA, TAOK1, CAMK2B, PRP4K, PHKG1, DYRK1A, GRK7, CIT, KC1G2, MP2K1, SLC12A7, IRAK3, SBK3, KPCT, MERTK, CAMK1G, MP2K6,
KPCE, SIK2, ROCK2, CDK7, SRPK2, KCC2D, STK38L, ALK, M4K3, DAPK2, RPS6KA4, MINK1, DYRK2, MAST1, STK33, CAMK2A, VRK2, TNK2, PLK3, JAK2, MP2K4, TYK2, ULK2, CHEK2, HIPK2,
PLK1, CAMK1, PKAC

Set: Baricitinib
